# MAP3K6

Organism: Homo sapiens
Source: Enrichr library BioPlex 2017
Set type: proteins that physically interact with the named protein or belong to its complex
Resource: http://bioplex.hms.harvard.edu/

Genes (14):
- ASPM (assembly factor for spindle microtubules)
- CDC37 (cell division cycle 37, HSP90 cochaperone)
- ERGIC2 (ERGIC and golgi 2)
- FKBP5 (FKBP prolyl isomerase 5)
- HSP90AA4P (heat shock protein 90 alpha family class A member 4, pseudogene)
- HSP90AA5P (heat shock protein 90 alpha family class A member 5, pseudogene)
- HSP90AB4P (heat shock protein 90 alpha family class B member 4, pseudogene)
- LIMD1 (LIM domain containing 1)
- PCDHA4 (protocadherin alpha 4)
- PLEKHO2 (pleckstrin homology domain containing O2)
- RNF123 (ring finger protein 123)
- TNFSF13B (TNF superfamily member 13b)
- UBAC1 (UBA domain containing 1)
- USP4 (ubiquitin specific peptidase 4)
